# Fibril associated collagens with interrupted triple helices (COL)

Organism: Homo sapiens
Source: HGNC gene groups

References: PMID:1882421, PMID:21421911.

Members (10):
- COL9A2 (collagen type IX alpha 2 chain)
- COL16A1 (collagen type XVI alpha 1 chain)
- COL20A1 (collagen type XX alpha 1 chain)
- COL22A1 (collagen type XXII alpha 1 chain)
- COL9A1 (collagen type IX alpha 1 chain)
- COL12A1 (collagen type XII alpha 1 chain)
- COL14A1 (collagen type XIV alpha 1 chain)
- COL9A3 (collagen type IX alpha 3 chain)
- COL21A1 (collagen type XXI alpha 1 chain)
- COL19A1 (collagen type XIX alpha 1 chain)

Identifier: HGNC group 2248
Parent terms: subgroup of Collagens (COL)
